Organism: Homo sapiens
Source: Harmonizome dataset COSMIC Cell Line Gene CNV Profiles
Set type: cell line
Association: gene-cell line associations by copy number variation of gene across cell lines
Measurement: copy number variation by microarray

High copy number (41):
MIR5583-2, MIR5583-1, MIR924HG, CARD18, CARD17P, ACAT1, CUL5, GUCY1A2, CARD16, ELMOD1, RAB39A, CASP1, GRIA4, CWF19L2, LOC643923, ALKBH8, SLC35F2, SLN, NPAT, ATM, C11orf65, EXPH5, C11orf87, POGLUT3, DDI1,
DDX10, PDGFD, CNTN5, LOC101054525, MIR3920, TRPC6, PGR, ANGPTL5, CEP126, YAP1, BIRC3, BIRC2, MMP7, MMP20, CFAP300, TMEM123

Low copy number (12):
FOXF2, FOXQ1, LOC285768, RHD, FOXC1, GMDS, KIR2DL1, KIR2DL3, KIR3DL1, KIR2DL4, DEFA10P, ALG1L2

Gene list: EKVX
Non-small cell lung adenocarcinoma cell line. (BRENDA Tissue and Enzyme Source Ontology, BTO_0004077)
